Set: Diamond-Blackfan anemia(DOID:1339)
Species: Caenorhabditis elegans
Database: WormEnrichr library Human Diseases from WormBase 2018
Set type: genes linked to a human disease

Genes (10):
rpl-11.1, rpl-11.2, rpl-15, rpl-35A, rpl-5, rps-10, rps-17, rps-24, rps-26, rps-7
